Organism: Macaca mulatta
Source: Gene Ontology annotations
Aspect: cellular component
Evidence codes: IBA biological aspect of ancestor; IEA electronic annotation

Genes annotated directly (2):
- CNEP1R1: part of, IBA; IEA
- A0A1D5R818: part of, IBA; IEA

GO term: Nem1-Spo7 phosphatase complex
A protein serine/threonine phosphatase complex that is involved in nuclear envelope organization, and contains proteins known in budding yeast as Nem1p and Spo7p.
Identifier: GO:0071595
Parent terms: is a protein serine/threonine phosphatase complex; is a membrane protein complex; part of nuclear outer membrane-endoplasmic reticulum membrane network
